SPATS2 (Homo sapiens): relations recorded in MSigDB transcription factor motif sets

SPATS2 has its expression controlled by BACH2; FOXO4; HNF1A; JUN; LEF1; MAFG; MYB; NFE2; NFE2L1; PAX2; SOX9; TFCP2.